negative regulation of mesodermal cell fate determination
Xenopus tropicalis, Gene Ontology annotations

Any process that stops, prevents, or reduces the frequency, rate or extent of mesoderm cell fate determination.

Identifier: GO:0048335
Synonyms: down regulation of mesodermal cell fate determination; down-regulation of mesodermal cell fate determination; downregulation of mesodermal cell fate determination
Parent terms: is a regulation of mesodermal cell fate determination; is a negative regulation of cell fate determination
Regulates: negatively regulates mesodermal cell fate determination
Aspect: biological process
Evidence codes: ISS sequence or structural similarity

Genes annotated directly (1):
- foxi1 (forkhead box I1): acts upstream of or within, ISS
